Organism: Homo sapiens
Source: miEAA, GO Annotations indirect mature

microRNAs (253):
hsa-let-7a-5p, hsa-let-7c-5p, hsa-let-7e-5p, hsa-miR-1-3p, hsa-miR-101-3p, hsa-miR-106a-5p, hsa-miR-106b-5p, hsa-miR-1178-3p, hsa-miR-1181, hsa-miR-1208, hsa-miR-122-5p, hsa-miR-1229-3p, hsa-miR-1234-3p, hsa-miR-1237-5p, hsa-miR-124-3p, hsa-miR-124-5p, hsa-miR-125a-5p, hsa-miR-125b-5p, hsa-miR-1276, hsa-miR-1285-3p, hsa-miR-1288-5p, hsa-miR-1294, hsa-miR-1301-3p, hsa-miR-1303, hsa-miR-1307-3p,
hsa-miR-130b-3p, hsa-miR-1321, hsa-miR-138-2-3p, hsa-miR-142-5p, hsa-miR-143-5p, hsa-miR-148a-3p, hsa-miR-148a-5p, hsa-miR-155-5p, hsa-miR-15b-5p, hsa-miR-16-2-3p, hsa-miR-17-5p, hsa-miR-181a-5p, hsa-miR-1827, hsa-miR-183-5p, hsa-miR-186-5p, hsa-miR-18a-3p, hsa-miR-18a-5p, hsa-miR-195-3p, hsa-miR-197-3p, hsa-miR-200a-3p, hsa-miR-205-5p, hsa-miR-20a-5p, hsa-miR-20b-5p, hsa-miR-21-3p, hsa-miR-21-5p,
hsa-miR-216a-5p, hsa-miR-216b-3p, hsa-miR-223-3p, hsa-miR-23a-3p, hsa-miR-24-3p, hsa-miR-2682-3p, hsa-miR-26b-5p, hsa-miR-28-5p, hsa-miR-29b-1-5p, hsa-miR-29b-3p, hsa-miR-3074-5p, hsa-miR-30a-5p, hsa-miR-30d-5p, hsa-miR-30e-3p, hsa-miR-3126-5p, hsa-miR-3129-3p, hsa-miR-3139, hsa-miR-3160-3p, hsa-miR-3175, hsa-miR-3179, hsa-miR-3185, hsa-miR-3187-5p, hsa-miR-3199, hsa-miR-320a-3p, hsa-miR-323a-3p,
hsa-miR-324-3p, hsa-miR-328-5p, hsa-miR-331-3p, hsa-miR-335-5p, hsa-miR-337-3p, hsa-miR-338-5p, hsa-miR-340-5p, hsa-miR-342-3p, hsa-miR-361-5p, hsa-miR-3612, hsa-miR-3622b-5p, hsa-miR-363-5p, hsa-miR-365a-5p, hsa-miR-365b-5p, hsa-miR-3664-3p, hsa-miR-367-5p, hsa-miR-371a-5p, hsa-miR-371b-3p, hsa-miR-371b-5p, hsa-miR-372-5p, hsa-miR-373-5p, hsa-miR-374a-3p, hsa-miR-375-3p, hsa-miR-3915, hsa-miR-3928-3p,
hsa-miR-3929, hsa-miR-3943, hsa-miR-410-5p, hsa-miR-4270, hsa-miR-4290, hsa-miR-4302, hsa-miR-4311, hsa-miR-4316, hsa-miR-4423-5p, hsa-miR-4433a-3p, hsa-miR-4438, hsa-miR-4441, hsa-miR-4443, hsa-miR-4447, hsa-miR-4472, hsa-miR-4478, hsa-miR-4488, hsa-miR-4510, hsa-miR-4514, hsa-miR-4516, hsa-miR-4519, hsa-miR-4638-5p, hsa-miR-4640-3p, hsa-miR-4660, hsa-miR-4684-5p,
hsa-miR-4685-5p, hsa-miR-4692, hsa-miR-4695-3p, hsa-miR-4697-5p, hsa-miR-4716-3p, hsa-miR-4720-3p, hsa-miR-4722-3p, hsa-miR-4723-5p, hsa-miR-4739, hsa-miR-4756-5p, hsa-miR-4762-5p, hsa-miR-4768-3p, hsa-miR-4768-5p, hsa-miR-4778-3p, hsa-miR-4786-5p, hsa-miR-4795-3p, hsa-miR-4804-3p, hsa-miR-483-3p, hsa-miR-483-5p, hsa-miR-484, hsa-miR-485-5p, hsa-miR-5008-3p, hsa-miR-500b-3p, hsa-miR-5047, hsa-miR-505-3p,
hsa-miR-5094, hsa-miR-510-5p, hsa-miR-512-5p, hsa-miR-5189-5p, hsa-miR-519a-3p, hsa-miR-519d-3p, hsa-miR-520c-3p, hsa-miR-544a, hsa-miR-548n, hsa-miR-5581-3p, hsa-miR-5583-5p, hsa-miR-5586-3p, hsa-miR-5590-3p, hsa-miR-5681a, hsa-miR-5693, hsa-miR-5698, hsa-miR-583, hsa-miR-612, hsa-miR-6127, hsa-miR-6129, hsa-miR-6130, hsa-miR-6133, hsa-miR-616-5p, hsa-miR-618, hsa-miR-622,
hsa-miR-6499-3p, hsa-miR-650, hsa-miR-6501-5p, hsa-miR-6511a-3p, hsa-miR-6511b-3p, hsa-miR-6516-5p, hsa-miR-652-3p, hsa-miR-657, hsa-miR-665, hsa-miR-6721-5p, hsa-miR-6722-5p, hsa-miR-6727-3p, hsa-miR-6731-5p, hsa-miR-6737-3p, hsa-miR-6745, hsa-miR-6747-3p, hsa-miR-6754-5p, hsa-miR-6760-5p, hsa-miR-6762-3p, hsa-miR-6781-3p, hsa-miR-6784-3p, hsa-miR-6789-3p, hsa-miR-6794-5p, hsa-miR-6795-5p, hsa-miR-6802-3p,
hsa-miR-6804-3p, hsa-miR-6807-5p, hsa-miR-6808-5p, hsa-miR-6809-3p, hsa-miR-6833-3p, hsa-miR-6834-5p, hsa-miR-6837-5p, hsa-miR-6845-3p, hsa-miR-6860, hsa-miR-6862-3p, hsa-miR-6864-5p, hsa-miR-6866-5p, hsa-miR-6870-5p, hsa-miR-6871-3p, hsa-miR-6872-3p, hsa-miR-6875-3p, hsa-miR-6875-5p, hsa-miR-6878-5p, hsa-miR-6880-5p, hsa-miR-6884-5p, hsa-miR-6885-5p, hsa-miR-6887-5p, hsa-miR-6889-3p, hsa-miR-6892-3p, hsa-miR-6893-5p,
hsa-miR-708-5p, hsa-miR-7109-5p, hsa-miR-7110-3p, hsa-miR-7111-5p, hsa-miR-7113-5p, hsa-miR-7151-3p, hsa-miR-7154-3p, hsa-miR-7156-3p, hsa-miR-7157-3p, hsa-miR-7158-5p, hsa-miR-7160-5p, hsa-miR-744-3p, hsa-miR-7515, hsa-miR-760, hsa-miR-7847-3p, hsa-miR-8052, hsa-miR-8085, hsa-miR-8485, hsa-miR-874-3p, hsa-miR-877-3p, hsa-miR-877-5p, hsa-miR-885-3p, hsa-miR-9-5p, hsa-miR-922, hsa-miR-92a-2-5p,
hsa-miR-92a-3p, hsa-miR-93-5p, hsa-miR-940

microRNA set: primary miRNA binding (GO:0070878)
